HIC2 human tf ARCHS4 coexpression
Homo sapiens, Enrichr library ARCHS4 TFs Coexp

Set type: genes whose expression correlates most with the named gene across public RNA-seq samples
Resource: http://amp.pharm.mssm.edu/archs4

Genes (299):
TRIM71, ARID1A, RABL6, ATXN2L, HNRNPD, RAD54L, MEIOB, TENT4A, ARID3B, TTLL4, CTCFL, JARID2, CDCA5, FIMP1, IGF2BP1, CCDC116, GDF9, HBBP1, HBG2, CR1L, SSBP3, RCOR2, BUB1, ILF3, QPRT,
UFD1, HNRNPAB, CDC25A, TCOF1, TSPYL6, DSCR4, TCL1A, KNOP1, CCNB3, SLC38A8, TRAF4, TECTA, CIZ1, NLRP5, CEP85, NAA11, AHCY, SERBP1, TOP3B, NSD2, TACC3, SSRP1, MYH10, CENPO, CKAP5,
KPNA7, GAGE2E, RPS23, TUBB8P10, WEE2, GTSF1, ZP2, BOD1, SLC6A8, MEX3A, SSX2, RFWD3, IGF2BP3, SSX1, SPAG5, OR51B5, MEX3D, RUMY4, RCC1, SPINDOC, POM121C, HK1, SMARCD1, OTX2, BRD4,
VANGL2, POM121, ANP32B, CPED1, WDR5, H1-8, BCORL1, RPL11, HBE1, SUPT20HL2, TUBB8B, NLRP9, SRRM1, CHERP, GEMIN5, CHML, RPS10, ASTL, TUBBP5, MICAL2, RPL37, TENT5B, TIMELESS, KHDC3L, PALM3,
LARGE2, PLCXD1, LIN28A, ABCB10P4, ARID3A, FANCA, DDX21, PKMYT1, ZAR1, ORC1, GATA1, TUBB7P, GS1-600G8.4, HOXB9, MTOR, KIF2C, SAGE1, NLRP4, CRKL, MYBL2, HMGA1, GATAD2A, SKP2, RPS20, RPL37A,
EZHIP, PI4KAP1, CECR2, ESPL1, ZNF618, DSCR8, OR51B4, ZP3, RHOXF2, RUMY1, MAGEB1, SRM, KIFC1, SMARCA4, FADS1, RAC3, ACTL8, IGF2BP2, NUP205, CHAF1A, NOC2L, TPTEP1, PKLR, ADAMTSL4, TUBB8P9,
GDF11, BCOR, DROSHA, RPL22, RPS8, CT55, MIS18A, TRIM24, ZAR1L, SAXO1, ZP1, RUMY3, AGPAT1, ZP4, HBG1, SMARCC1, PROSER1, EEF2, DNMT1, DMRTB1, RUMY2, CHEK1, PADI6, RPSA, RHAG,
MCM4, MDC1, RP3-454G6.2, NUP153, UQCRH, VENTXP3, CBX2, NLRP13, EXO1, KIF4A, RPL9, TCF3, NLRP2, TUBB8P7, PABPN1, MOS, RPL13A, ANKS6, SPDYC, RPL23AP47, CAD, BAZ1B, KPNB1, PI4KAP2, ABCF1,
AC104131.1, BMP15, PPIL2, KHDRBS1, TUBA1C, ACVR2B, HCFC1, CCNA2, MAPK1, PCP4L1, VARS1, CIB2, NMU, TICRR, EZH2, AURKA, BAZ2A, HNRNPA3, PLK1, XPO5, IGDCC3, ABL1, HNRNPL, NUP214, EBLN1,
POLD1, SALL2, NCAPD2P1, PLAGL2, PAICS, KCNH2, PTBP1, RPS17, CHD4, BTG4, PIM1, UNKL, RECQL4, BCL2L10, HNRNPA1, DPPA3P2, PCBP1, PA2G4, ALPG, RBPMS2, SLC16A1, TET1, TUBB8P8, RPS11, KDM1A,
PRAME, VWDE, CBS, KHSRP, PRRC2A, REC114, SSX2B, GAGE2A, OOSP2, PABPN1L, RPL35A, CDC45, UBAC1, RP13-16H11.9, ACCSL, HIRA, PARP1, C11orf40, DHFR, ATAD3B, RANBP1, NT5DC2, FAM178B, ODC1, ADAMTS14,
TET3, PHF19, GAGE1, PPRC1, TRIM28, DPPA3, MAGEC2, PYCR1, DAZAP1, LMNB2, FAM13A, CDT1, E2F3, OOEP, FAM222B, NCAPG2, ZNF840P, RPS7, MDK, PHF13, KCNK5, MKRN6P, RCC2, BCL2L12
